Organism: Canis lupus familiaris
Source: Gene Ontology annotations
Aspect: biological process
Further genes annotated only to more specific terms: 444
Evidence codes: IBA biological aspect of ancestor; IEA electronic annotation

Genes annotated directly (1):
- CABIN1 (calcineurin binding protein 1): involved in, IEA; IBA

Genes annotated directly: involved in, IEA (72):
- ZMYND8 (zinc finger MYND-type containing 8)
- MSH6 (mutS homolog 6)
- BABAM2 (BRISC and BRCA1 A complex member 2)
- ZCWPW1 (zinc finger CW-type and PWWP domain containing 1)
- SPIN1 (spindlin 1)
- HELLS (helicase, lymphoid specific)
- HIRA (histone cell cycle regulator)
- MORF4L2 (mortality factor 4 like 2)
- LRWD1 (leucine rich repeats and WD repeat domain containing 1)
- MOS (MOS proto-oncogene, serine/threonine kinase)
- RAD17 (RAD17 checkpoint clamp loader component)
- SUZ12 (SUZ12 polycomb repressive complex 2 subunit)
- HAT1 (histone acetyltransferase 1)
- PHIP (pleckstrin homology domain interacting protein)
- DNAJC2 (DnaJ heat shock protein family (Hsp40) member C2)
- TTLL12 (tubulin tyrosine ligase like 12)
- THAP7 (THAP domain containing 7)
- HDAC11 (histone deacetylase 11)
- MDC1 (mediator of DNA damage checkpoint 1)
- TRIM24 (tripartite motif containing 24)
- TAF7 (TATA-box binding protein associated factor 7)
- MORC3 (MORC family CW-type zinc finger 3)
- BRD9 (bromodomain containing 9)
- TOPBP1 (DNA topoisomerase II binding protein 1)
- ASF1A (anti-silencing function 1A histone chaperone)
- TAF3 (TATA-box binding protein associated factor 3)
- HTATSF1 (HIV-1 Tat specific factor 1)
- LOC100688177 (protein DEK-like)
- TONSL (tonsoku like, DNA repair protein)
- USP36 (ubiquitin specific peptidase 36)
- PYGO1 (pygopus family PHD finger 1)
- RAG2 (recombination activating 2)
- MORF4L1 (mortality factor 4 like 1)
- BANF1 (barrier to autointegration nuclear assembly factor 1)
- CBX2 (chromobox 2)
- NFKBIZ (NFKB inhibitor zeta)
- ZCWPW2 (zinc finger CW-type and PWWP domain containing 2)
- A0A8I3PEX4
- ASF1B (anti-silencing function 1B histone chaperone)
- ZBTB7A (zinc finger and BTB domain containing 7A)
- PWP1 (PWP1 homolog, endonuclein)
- TP53BP1 (tumor protein p53 binding protein 1)
- DHX9 (DExH-box helicase 9)
- PCNA (proliferating cell nuclear antigen)
- A0A8I3ND75
- NCAPD3 (non-SMC condensin II complex subunit D3)
- MSL3 (MSL complex subunit 3)
- PCGF2 (polycomb group ring finger 2)
- DEK (DEK proto-oncogene)
- A0A8I3PI22
- CBX4 (chromobox 4)
- SGF29 (SAGA complex associated factor 29)
- ZNF618 (zinc finger protein 618)
- A0A8I3P6E0
- L3MBTL2 (L3MBTL histone methyl-lysine binding protein 2)
- MYD88 (MYD88 innate immune signal transduction adaptor)
- HDAC1 (histone deacetylase 1)
- LOC119868446 (spindlin-2)
- NPM2 (nucleophosmin/nucleoplasmin 2)
- MBTD1 (mbt domain containing 1)
- ZMYND11 (zinc finger MYND-type containing 11)
- RING1 (ring finger protein 1)
- RELA (RELA proto-oncogene, NF-kB subunit)
- UVSSA (UV stimulated scaffold protein A)
- CBX8 (chromobox 8)
- CTR9 (CTR9 homolog, Paf1/RNA polymerase II complex component)
- RNF169 (ring finger protein 169)
- A0A8I3MSA4
- MORC4 (MORC family CW-type zinc finger 4)
- INO80 (INO80 complex ATPase subunit)
- HIRIP3 (HIRA interacting protein 3)
- KMT2E (lysine methyltransferase 2E (inactive))

Genes annotated directly: involved in, IBA; IEA (27):
A0A8I3MB42, A0A8I3MGW2, A0A8I3MLY3, A0A8I3MXU4, A0A8I3N458, A0A8I3N8M3, A0A8I3NAV7, A0A8I3NSI4, A0A8I3P8B5, A0A8I3PE08, A0A8I3Q4H5, A0A8I3Q546, A0A8I3Q7B3, CDAN1, DNTTIP1, FAM50A, GATAD1, HMGN1, HMGN2, HMGN3, HMGN4, LOC119871538, LOC119876617, PWWP3A, RTF1,
UBN1, UBN2

Genes annotated directly: involved in, IBA (24):
- EPC2 (enhancer of polycomb homolog 2)
- LOC119864260 (histone H2B type 2-E1-like)
- A0A8I3PS44
- A0A8I3NGE8
- LOC119877882 (histone H2B type 1-C/E/F/G/I)
- H2BL1 (H2B.L histone variant 1)
- ING3 (inhibitor of growth family member 3)
- LOC119868496 (late histone H2B.L4-like)
- H2BC21 (H2B clustered histone 21)
- ING5 (inhibitor of growth family member 5)
- H2BC3 (H2B clustered histone 3)
- ING2 (inhibitor of growth family member 2)
- ING1 (inhibitor of growth family member 1)
- H2BC2 (H2B clustered histone 2)
- A0A8I3PWM3
- LOC611989 (histone H2B type 2-E1)
- RAD54L2 (RAD54 like 2)
- H2BC26 (H2B clustered histone 26)
- A0A8I3PB03
- LOC119868799 (histone H2B type 2-E1-like)
- A0A8I3NWA6
- H2BC15 (H2B clustered histone 15)
- A0A8I3NV88
- H2BK1 (H2B.K variant histone 1)

GO term: chromatin organization
The assembly or remodeling of chromatin composed of DNA complexed with histones, other associated proteins, and sometimes RNA.
Identifier: GO:0006325
Synonyms: chromatin organisation; establishment of chromatin architecture; establishment or maintenance of chromatin architecture
Parent terms: is a cellular component organization
Child terms with annotated genes: nucleosome assembly (46); DNA replication-dependent chromatin assembly (9); chromatin remodeling (454); CENP-A containing chromatin assembly (9); sperm DNA condensation (6); heterochromatin organization (103); chromatin looping (3); DNA replication-dependent chromatin disassembly (3); chromosomal DNA methylation maintenance following DNA replication (3); nucleolar chromatin organization (2)
